Gene set: mbd4
Organism: Homo sapiens
Source: Harmonizome dataset GeneRIF Biological Term Annotations
Set type: biological term
Association: gene-biological term associations from literature-supported statements describing functions of genes
Measurement: association by literature curation
methyl-CpG binding domain protein 4. The protein encoded by this gene is a member of a family of nuclear proteins related by the presence of a methyl-CpG binding domain (MBD). These proteins are capable of binding specifically to methylated DNA, and some members can also repress transcription from methylated gene promoters. This protein contains an MBD domain at the N-terminus that functions both in binding to methylated DNA and in protein interactions and a C-terminal mismatch-specific glycosylase domain that is involved in DNA repair. Alternatively spliced transcript variants encoding multiple isoforms have been observed for this gene. [provided by RefSeq, Jan 2013] (NCBI Entrez Gene Database, 8930)

Genes (5):
DNMT1, ERCC4, MBD2, MBD4, MUTYH
